Organism: Homo sapiens
Source: Human Phenotype Ontology gene annotations

Genes with this phenotype in their diseases (3):
- GUCA1A (guanylate cyclase activator 1A): Central areolar choroidal dystrophy (ORPHA:75377, very frequent)
- GUCY2D (guanylate cyclase 2D, retinal): Central areolar choroidal dystrophy (ORPHA:75377, very frequent)
- PRPH2 (peripherin 2): Central areolar choroidal dystrophy (ORPHA:75377, very frequent)

Phenotype: Full-thickness macular hole
Full-thickness macular hole (FTMH) is defined as a foveal lesion with interruption of all retinal layers from the internal limiting membrane to the retinal pigment epithelium. Full-thickness macular hole is primary if caused by vitreous traction or secondary if directly the result of pathologic characteristics other than vitreomacular traction. Full-thickness macular hole is subclassified by size of the hole as determined by OCT and the presence or absence of vitreomacular traction.
Identifier: HP:0031152
Synonyms: FTMH
Parent terms: is a Macular hole
